Organism: Caenorhabditis elegans
Source: Alliance of Genome Resources disease annotations
Evidence codes: IEA electronic annotation

Associated genes (8):
- daf-18 (Phosphatidylinositol 3,4,5-trisphosphate 3-phosphatase and dual-specificity protein phosphatase daf-18): marker via orthology, IEA based on PTEN (Hsa)
- glp-1 (glp-1/Notch intracellular domain): marker via orthology, IEA based on NOTCH1 (Hsa)
- lin-12 (lin-12/Notch intracellular domain): marker via orthology, IEA based on NOTCH1 (Hsa), NOTCH4 (Hsa)
- lin-22 (Helix-loop-helix protein lin-22): marker via orthology, IEA based on HES1 (Hsa)
- vab-1 (Ephrin receptor 1): marker via orthology, IEA based on EPHB4 (Hsa)
- ver-1 (Protein ver-1): marker via orthology, IEA based on KDR (Hsa)
- ver-3 (Tyrosine-protein kinase receptor ver-3): marker via orthology, IEA based on KDR (Hsa)
- ver-4 (Tyrosine-protein kinase receptor ver-4): marker via orthology, IEA based on KDR (Hsa)

Disease: hemangiopericytoma
A hemangiopericytic tumor that is a soft tissue sarcoma and originates in the pericytes in the walls of capillaries.
Identifier: DOID:264
Synonyms: haemangiopericytic meningioma; hemangiopericytomas
Parent terms: is a connective tissue cancer; is a hemangiopericytic tumor
